hormone activity
Danio rerio, Gene Ontology annotations

The action characteristic of a hormone, any substance formed in very small amounts in one specialized organ or group of cells and carried (sometimes in the bloodstream) to another organ or group of cells in the same organism, upon which it has a specific regulatory action. The term was originally applied to agents with a stimulatory physiological action in vertebrate animals (as opposed to a chalone, which has a depressant action). Usage is now extended to regulatory compounds in lower animals and plants, and to synthetic substances having comparable effects; all bind receptors and trigger some biological process.

Identifier: GO:0005179
Parent terms: is a receptor ligand activity
Child terms with annotated genes: gonadotropin hormone-releasing hormone activity (1); neuropeptide hormone activity (20); thyrotropin-releasing hormone activity (1)
Aspect: molecular function
Evidence codes: IBA biological aspect of ancestor; IDA direct assay; IEA electronic annotation; IMP mutant phenotype; ISS sequence or structural similarity

Genes annotated directly (7):
- apela (apelin receptor early endogenous ligand): enables, IMP PMID:24316148; ISS
- apln (apelin): enables, IEA; ISS
- c1qtnf12 (C1q and TNF related 12): enables, ISS; IBA
- fshb (follicle stimulating hormone subunit beta): enables, IDA PMID:15728795; IEA
- lhb (luteinizing hormone subunit beta): enables, IDA PMID:15728795; IEA
- metrnla (meteorin like, glial cell differentiation regulator a): enables, ISS; IBA
- vip (vasoactive intestinal peptide): enables, IDA PMID:18757498; IEA

Genes annotated directly: enables, IEA; IBA (13):
- nppb (natriuretic peptide B)
- adm2b (adrenomedullin 2b)
- adma (adrenomedullin a)
- epob (erythropoietin b)
- nppc (natriuretic peptide C)
- pomcb (proopiomelanocortin b)
- nppa (natriuretic peptide A)
- admb (adrenomedullin b)
- pth4 (parathyroid hormone 4)
- gcgb (glucagon b)
- epoa (erythropoietin a)
- gcga (glucagon a)
- ins (preproinsulin)

Genes annotated directly: enables, IEA (29):
gphb5, igf1, ttr, insb, stc2b, ucn1, sst1.2, ccka, lepb, sst6.1, igf3, prlh2, calca, muc5.2, gnrh3, smtlb, npy, sst5, pyyb, gal, vipb, gall, lepa, pyya, rln3b,
thpo, sst6.2, insl5b, sst1.1

Genes annotated directly: enables, IBA (7):
edn2, metrnlb, si:ch1073-184j22.1, metrn, angptl8, si:ch211-202p1.5, hamp

Further genes annotated to more specific terms (12):
nmba, si:ch211-191i18.4, grp, nts, cart1, si:dkey-175g6.2, vgf, cart3, spx, trh, agrp, oxt
